Organism: Homo sapiens
Source: ChEA3 tissue library, skin
Content: genes co-expressed with the factor in samples of this tissue

Co-expressed genes (300):
S100A11, TMEM265, RAET1G, ATP6V1F, NDUFA7, WDR83OS, AGTRAP, CIAO2B, PRDX5, BIK, AC024592.12, DYNLRB1, AC096579.13, SMIM26, NOP10, RANGRF, GNG5, RPS19, CHMP4A, NSMCE1, HIGD2A, HMGCL, ZP3, SARS1, EIF1,
ZFAND2A, HAX1, GAST, TMEM179B, COX4I1, LAMTOR1, SLC50A1, COX6A1, ROMO1, SIRPB2, NDUFB9, PRR13, LAMTOR2, RNASEK, ORMDL2, EIF6, SERF2, OR7E91P, SMIM22, NDUFC1, PSME1, NBDY, SUGCT, DGUOK, LYZL4,
POLR2I, PPCDC, PSENEN, MYBPHL, GOT1, BUD31, SCNM1, MRPS18A, CYSTM1, DUSP14, TMEM258, KRTCAP2, SDF2, NDUFB10, GSTP1, ATOX1, MRPL53, RABGGTA, ANKRD13C-DT, OST4, MRPL2, JMJD7, CDA, TRAPPC2L, ATRAID,
CPA5, ACY1, STYXL1, RTL8A, ELOB, NUTF2, COX7A2L, BRK1, LYLDT1, TMEM208, CTH, OTUB1, TMEM219, DYRK4, ERGIC3, SNU13, UQCR11, XXBAC-BPG181B23.6, ERAL1, PNKD, RPS4Y1, ECE2, VGLL1, APOBEC3C, CAMP,
CHAC1, MED18, TMEM242, AUP1, AC027612.6, RPP21, DPM2, NR2C2AP, MEA1, DPCD, C19orf53, COPZ1, MRPS21, MIEN1, EXOSC1, POLR1H, SAT2, MRPL27, PHPT1, SLC2A9, TMEM256, BLOC1S1, ATP5PF, ETHE1, UXT,
ARMCX6, RPP25L, PCGF1, NDUFA3, UQCC2, ATP5MC2, COX5B, VPS28, LITAF, EDEM2, MT-CO2, C14orf119, ATP5MF, COX14, THG1L, RNF113A, COMMD1, CCDC51, NDUFA13, BTG4, SELENOW, GRPEL1, BLVRB, GSTT1, UBE2L6,
EIF3K, TRAPPC1, RPL36AL, PPP1R11, BOLA3, DNAL4, TMEM35B, NIT1, IFI35, SSR4, RAET1L, POLR2G, CETN2, UQCR10, DASS-161H22.6, GNPDA1, TMA7, SLAMF9, ATP6V1G2-DDX39B, TPI1, ATP5MC1, DHRS1, DAD1, MANBAL, MRPL24,
RP11-296A16.1, RPL36, UBL5, ECH1, ERI3, AC004057.1, HDDC3, MRPL14, NDUFA11, HINT1, GJB5, TSTD1, SF3B5, MPV17, TMEM141, NEDD8, GPX4, PSMB8, USP18, UFD1, APEX2, TMEM147, BCAP31, GPR108, IFITM3,
EIF4EBP1, GET3, S100A6, SAA4, PAM16, ASS1, NDUFA3P4, ATP6V1G1, DUSP13B, OR4D2, IGFL1, COMMD3-BMI1, TIMM17B, POLR2F, MRPS24, MRPL36, HADHB, ZDHHC4, MRPS18B, CSNK2B, RBM4, TAX1BP3, TRIAP1, PSME2, MED8,
YIF1A, TINF2, UBXN1, COX17, SDHAF4, MORN4, ZFP57, BOLA2B, ATP5ME, TZMP1, FAM24B, SLC22A14, NOP16, BACC1, OCIAD2, RP11-417L14.1, MTLN, OVCA2, TRIM21, SH3BGRL3, NDUFB4, NPC2, NDUFA12, SDHAF2, CH507-42P11.2,
BSCL2, RPLP1, DYNLT1, CHCHD5, DCP1B, NDUFC2-KCTD14, PMS2P1, OR7C2, PRKAG1, NRBF2, SFXN4, MRPS15, PSMB3, NDUFA8, TMEM205, CES2, MRPL32, NDUFA2, SPMIP9, STN1, RP11-453E17.3, WHR1, PRDX2, PPP1R7, SELENOS,
AIMP2, S100A10, PPIE, OR51L1, MAD2L1BP, GSS, STK16, CHCHD1, FXYD3, RAE1, NUDT2, MIF4GD, SEC61B, PROCR, SAA2-SAA4, CDH16, SYS1, KGD4, LAMTOR5, TBCA, AP1M2, TMEM256-PLSCR3, YIPF3, RNF114, MRPL10

Transcription factor: DDIT3 (DNA damage inducible transcript 3)
